Compound: BIMU-8
Species: Homo sapiens
Database: Probes & Drugs

Targets (4):
- HTR7 (5-hydroxytryptamine receptor 7): biochemical pActivity 6.0
- HTR3A (5-hydroxytryptamine receptor 3A): biochemical pActivity 7.7
- HTR3B (5-hydroxytryptamine receptor 3B): biochemical pActivity 9.05
- HTR4 (5-hydroxytryptamine receptor 4): biochemical pActivity 7.22
